Organism: Xenopus laevis
Source: Xenbase phenotype annotations

Genes whose perturbation gives this phenotype (13):
- fbxo45.S (F-box protein 45 S homeolog): morpholino injection PMID:32053595
- ras-dva1.S (ras-related protein ras-dva S homeolog): morpholino injection PMID:16670431
- polr3e.L (polymerase (RNA) III (DNA directed) polypeptide E (80kD) L homeolog): morpholino injection PMID:33819264
- pak2.L (p21 protein (Cdc42/Rac)-activated kinase 2 L homeolog): morpholino injection PMID:32053595
- ras-dva1.L (ras-related protein ras-dva L homeolog): morpholino injection PMID:16670431
- rmnd5a.L (required for meiotic nuclear division 5 homolog A L homeolog): morpholino injection PMID:25793641
- fbxo45.L (F-box protein 45 L homeolog): morpholino injection PMID:32053595
- tacc3.L (transforming acidic coiled-coil containing protein 3 L homeolog): morpholino injection PMID:31031646
- ncbp2.L (nuclear cap binding protein subunit 2 L homeolog): morpholino injection PMID:32053595
- pak2.S (p21 protein (Cdc42/Rac)-activated kinase 2 S homeolog): morpholino injection PMID:32053595
- rmnd5a.S (required for meiotic nuclear division 5 homolog A S homeolog): morpholino injection PMID:25793641
- nsd2.L (nuclear receptor binding SET domain protein 2 L homeolog): morpholino injection PMID:31031646
- nelfa.L (negative elongation factor complex member A L homeolog): morpholino injection PMID:31031646

Phenotype: decreased size of the forebrain
An abnormal reduction in the size of the forebrain.
Identifier: XPO:0103341
Synonyms: abnormally small forebrain
